Organism: Homo sapiens
Source: Rat Genome Database disease ontology annotations
Evidence codes: IAGP association of genotype and phenotype

Genes annotated directly (2):
- ALB (albumin): IAGP from ClinVar; IAGP from OMIM; IAGP from ClinVar PMID:12028999; 1 more
- NUP107 (nucleoporin 107): IAGP from ClinVar PMID:25741868

Disease: Analbuminemia
A rare autosomal recessive disorder manifested by the presence of a very low amount of circulating serum albumin.
Identifier: DOID:9000568
Synonyms: ANALBA
Parent terms: is a Hypoalbuminemia
